endolysosome membrane
Dictyostelium discoideum, Gene Ontology annotations

The lipid bilayer surrounding an endolysosome. An endolysosome is a transient hybrid organelle formed by fusion of a late endosome with a lysosome.

Identifier: GO:0036020
Synonyms: endolysosomal membrane
Parent terms: is a lysosomal membrane; is a endosome membrane; part of endolysosome
Aspect: cellular component
Evidence codes: IDA direct assay

Genes annotated directly (3):
- amtB (ammonium transporter): located in, IDA PMID:19108721
- DDB_G0283271 (DOMON related domain-containing protein): located in, IDA PMID:35550931
- amtA (ammonium transporter): part of, IDA PMID:19108721
